Organism: Mus musculus
Source: Alliance of Genome Resources curated wild-type expression
Aspect: anatomical structure

Genes expressed here (3):
- Frat1 (frequently rearranged in advanced T cell lymphomas): (TS25, knock-in reporter) PMID:10534617
- Dll1 (delta like canonical Notch ligand 1): (TS28, knock-in reporter) PMID:11044610
- Mir154 (microRNA 154): (TS25, RNA in situ) PMID:32252341; (TS27, RNA in situ) PMID:32252341; 1 more

Structure: left lung bronchiole
Identifier: EMAPA:19000
Parent terms: is a bronchiole; part of left lung
